PMC4330385-supp Gkv024 nar-03005-x-2014-File010.pdf-84-LHX3 LHX3
Homo sapiens, Enrichr library Rummagene transcription factors

Study: PMC4330385
Set type: gene sets mined from supplementary tables of open-access papers
Resource: https://rummagene.com/

Genes (19):
ADARB2, ANAPC2, DIP2C, EDF1, EGFL7, ENTPD2, ENTPD8, FBXW5, INPP5E, LARP4B, LHX3, LRRC26, NOTCH1, NSMF, PFKP, PNPLA7, SEC16A, SNAPC4, TPRN
